RFX7 (regulatory factor X7)
Homo sapiens, ChEA3 tissue library, ovary

Content: genes co-expressed with the factor in samples of this tissue

Co-expressed genes (300):
PTCHD3, AC139712.2, IGKV2D-18, RP4-800M22.2, PRR21, S1PR3, SLC5A7, OR10R2, RPS6KB2, RP11-1109M24.7, WNT16, RP11-331F4.1, AC254995.1, DENND1C, FCRL1, OR13H1, C1orf105, ZNF859P, MYCBP2, PGLYRP4, CR2, OR4H6P, RP11-37J13.1, AGAP5, DGKZP1,
IGLV4-69, SMG1P1, KIR2DL4, SLC5A4, NPY6RP, OR6M2P, RGPD6, SMG1P3, WEE2, RP11-585F1.6, OR2L3, ADAMTS20, KIR2DL2, GJA10, TRIM49B, AC108938.3, OR7E145P, OR7E37P, OR56B4, FRG2EP, SPDYE7P, HERC2P9, OR6Y1, FAM228A, KIR2DP1,
SMR3B, AC004980.8, PSKH2, CEP170P1, OR14I1, OR10D4P, CH17-262O2.2, SPATA22, ZNF285CP, PZP2P, RP11-439M15.1, ZNF840P, RP11-632K20.2, SLC10A5, NXF5, OR6N2, BTG4, NPIPB1P, DEFB108E, OR2L5, TRIM43B, FRG2B, OR2L2, OR5AR1, NF1P7,
DEFB116, HNRNPA3P5, RABGGTA, LRRC53, DEFB107A, OR10J2P, RP11-213G2.3, CH17-132F21.4, GOLGA8UP, SEMG2, OR4N3P, GOLGA6B, CHEK2P2, TRIM51CP, SMG1, RP11-114H24.2, OR4K15, PRAMEF20, ZNG1E, RP11-166N6.1, KIR3DL2, RP11-119D9.4, RP11-216M21.8, TECTB, OR51M1,
GPX5, LCE6A, OR2G6, POM121L2, UMOD, AC009237.10, OR2T27, FRMPD2, OR2M4, CTD-2132H18.5, ZNF705CP, OR56B1, ZNF705EP, RP11-163O19.16, AC005488.11, SMG1P6, PGLYRP3, BMS1P9, PRAMEF22, OR2M2, CFAP141, TRIM49C, OR1D5, DEFB119, OR1Q1,
ZFHX4, OR9G3P, SLC22A24, OR56A5, OR52B1P, RP11-578F21.6, RP11-56P9.11, MEPE, CABS1, ANKRD36, OR2L13, MROH2B, CTAGE1, FAM106A, BMS1P3, OR1L8, POTEB, ST13P12, RP11-707M1.9, CHEK2P5, PRAMEF15, ACCSL, GHRHR, OR1D4, KIR3DL3,
CXorf51B, OR4G2P, DEFB108B, OR4K2, KRT39, OR6K2, OR4K8P, LINC03052, IL9, PNLIPRP2, DEFB104B, SPO11, CTD-3187F8.12, TRIM64C, HNRNPCL3, ADGB, INTS4P2, SPPL2C, OR2T1, AP000445.2, ACSM4, ARMC12, OR10A7, DNASE2B, OR1L1,
LALBA, TCP11X1, DEFB104A, GRXCR2, TCHHL1, KRTAP21-1, OR51F1, PRAMEF31P, TSBP1, SMG1P2, TCP11X2, AC079395.1, OR6B1, CR1L, OR2W1, OR10H4, OR2AK2, SLC6A5, SPATA31A3, HTR1E, CIMIP6, DEFB107B, ENTHD1, TPTE2P1, SLC26A5,
OCM2, DGAT2L6, LIPJ, WASHC2C, WDR64, OR2J3, VWA8, ANKRD20A9P, OR2T7, IL36B, TARDBPP2, OR5AN2P, OR6C74, PRAMEF10, FSHB, RP4-801G22.2, CTD-2114J12.1, TRIM77BP, OR5BS1, OR5H2, CFAP61, KIR3DP1, GPR139, LRRC72, OR6M1,
OR2J2, TPTE2P3, MTCYBP3, ZNF733P, CLCA3P, ZNF734P, RRH, SMR3A, ERVV-1, OR8H2, OR1E2, BPIFC, NUTM1, MYH8, DEFB110, INTS4P1, CCNYL3, PRAMEF25, AC108868.3, OR52E2, RSPO2, OR2F1, OR51F2, ZNF705B, POTEE,
OCM, CCDC63, OR6P1, TRIM51EP, CDH12P2, ADAD1, KIR2DS2, OR4H12P, OR10Z1, PSG7, SPINK14, TCP11X3P, OR51K1P, OR10J3, TRIM53CP, RP11-163O19.10, OR51H1, RP11-313I2.7, MEP1B, GABRR3, PTPN20CP, MS4A18, CNTRL, NF1P10, OR10G1P,
TRIM49, LIPM, GOLGA6D, KRTAP9-2, AC125634.1, TRIM51BP, OR10G3, GOLGA8DP, PRAMEF6, OR10T2, OR52A5, PARG, AC006548.19, SATL1, OR5H7P, TMPRSS11F, RP11-652G5.2, OR6K6, RFX6, DDX4, HSF5, DEFB109B, SPATA31A1, STRCP1, OR51G1
